# ZNF331 (zinc finger protein 331)

Organism: Homo sapiens
Source: ChEA3 tissue library, osteoblast
Content: genes co-expressed with the factor in samples of this tissue

Co-expressed genes (300):
NUDT3 ZNF37BP CCDC180 MDM4 STARD9 EFHC1 PCM1 CEP95 TIAM2 MOB1A CENPC UPK3B INPP5B ANKRD10 GOLGA2P5 TMEM67 MBTD1 RP11-188C12.2 TFDP2 DDX17 RP11-1023L17.1 BAZ2B TUT4 NRDE2 SFT2D2
ZBTB44 SBF2 TTN CHD6 SCAI WTIP DIS3L PAXIP1 ANKHD1 ZNF431 ZNF606 TPR SREK1 DZIP3 ZNF546 CYP46A1 ZNF37A DCAF16 CFAP69 DPYD AKR7L ZNF385B FBXO24 RUFY3 PARD3B
DRC3 ZNF445 PLEKHM1P1 ZBP1 MATR3 CEP192 DST PHC3 FBXW2 DYRK1A CAPS2 SELENOP PEX1 ZNF333 GTF2IRD2B ZNF471 ATG14 CPLANE1 FAM227A IFT172 B4GALNT2 ZNRF2 TTBK2 SAV1 MBD5
ICA1L AGO3 TBC1D8 ADGB ASAP3 DBP ACSM3 CREBRF CEP295 SZT2 KDM3B ACADSB EFCAB6 DPY19L1P1 KATNAL2 REV3L CUL9 CSPG4P12 POU2F1 UBR4 GTF2IRD2 RNF213 DGCR5 NXNL2 KIAA1143
RIPOR2 TBC1D32 AGO1 ZNF529 PROM1 MUC20 SP3 CD160 ANGEL2 ARIH1 CEP112 GIGYF2 CCDC57 TRIM2 TASOR N4BP2L2 ABI2 ZC3H14 LECT2 MAN1C1 ZFP14 SERPINA10 DENND2C ODAD1 EML6
BCKDHB AP3B2 ZNF808 FAM120C NCOA1 RBSN CCDC162P GJD2 ACACB ZBTB20 HECTD4 TPCN2 TTC34 CBFA2T2 TBCK GK5 PAN3 FBXW7 XRN1 VN1R53P LRIG2 GPBP1 NPIPB4 SLC6A16 ZNF8
ELK4 EPB41L2 RIMS4 RP11-726G1.1 PPP2R2B RP3-366N23.4 EXOC3L4 CNOT6L UTRN PHF3 FCRL5 BLTP1 TRAPPC3L ZNF347 ITGB8 MTCO3P2 RP11-548K12.1 KCNB1 WDR35 CCDC144BP CA5B CTBP2P8 PTPRQ CRY2 PATJ
APOL6 SPTAN1 ALPK1 EYA1 NRIP2 ZDHHC15 MUSK USP33 HIPK3 FMO5 IGF2 ZNF264 ZNF611 CARF SLC24A2 KANSL1L WDR27 KCTD3 UBE2Q2P2 JMY ABO UBN2 JMJD1C PER2 RPL32P9
TIGD1 L3MBTL1 SHPRH PLEKHS1 ZBTB37 MKLN1 NAIP TMC2 REV1 TBC1D5 NKX2-3 CNTRL ASPA ERVW-1 ABCA9 MIDEAS MSH5 RP11-252A24.2 MAGI2 SPEF2 CD180 ZNF814 CLEC2D EGFR FBXO15
ANKRD18A CENATAC EFCAB7 ZNF571 BMS1P1 LRRC37A2 KMT2C ZNF652 DDHD1 AC011242.5 TRMT10B BCL2L11 UBR5 DNHD1 BICC1 NBPF9 CLIP4 POU5F2 PMP2 UBAP1L ZNF426 CSMD3 ASB4 RPS4XP5 NPAT
CELF1 AC079987.2 RP13-26D14.2 SEC14L5 MAP3K4 HECA DCDC2B CYP39A1 NFATC3 HPS4 CEP68 CTD-2311M21.2 PATE4 TEX9 IRAK1BP1 PHIP CHRNG RBMS3 ADAM32 ICE2 FAM186A MARCHF8 CEP162 ATM NHLRC3
RP11-386I23.1 SPIN1 SPTBN1 ERBIN DNAH7 PTCHD4 ABHD18 C1orf105 RBL2 ADCY9 DELEC1 SF3B1 ZNF619 FBXL20 TP53BP1 ANKRD36 CROCCP3 SCART1 ZNF106 FGF14 ABCA7 ABCD4 SIX6 ACVR2B AC006042.8
